Disease: nasopharyngitis
Species: Rattus norvegicus
Database: Rat Genome Database disease ontology annotations
Description: A nasopharyngeal disease which involves inflammation of the nasal passages and upper part of the pharynx.
Identifier: DOID:10460
Synonyms: chronic nasopharyngitis; nasopharyngitides
Parent terms: is a pharyngitis; is a nasopharyngeal disease
Evidence codes: ISO sequence orthology

Genes annotated directly (1):
- Ptch1 (patched 1): ISO PMID:23001130
